Gene set: protein export from nucleus (GO:0006611)
Species: Drosophila melanogaster
Database: FlyEnrichr library GO Biological Process 2018
Set type: genes annotated to a Gene Ontology biological process

Genes (12):
Clbn, Cse1, emb, Hph, mbo, Ran, Ran-like, Ranbp16, RanBP3, RanGAP, Torsin, Vhl
